# Sulfuretin

Organism: Homo sapiens
Source: DSigDB
Evidence: ChEMBL activity

Targets (10):
- ALPL (alkaline phosphatase, biomineralization associated): IC50 52900.0 nM
- ALPG (alkaline phosphatase, germ cell): IC50 67200.0 nM
- MCL1 (MCL1 apoptosis regulator, BCL2 family member): IC50 1534.63 nM
- MAPT (microtubule associated protein tau): Potency 14125.4 nM
- GAA (alpha glucosidase): Potency 22387.2 nM
- BAZ2B (bromodomain adjacent to zinc finger domain 2B): Potency 56234.1 nM
- ALPI (alkaline phosphatase, intestinal): IC50 66300.0 nM
- ATAD5 (ATPase family AAA domain containing 5): Potency 14575.0 nM
- KDM4E (lysine demethylase 4E): Potency 15848.9 nM
- APEX1 (apurinic/apyrimidinic endodeoxyribonuclease 1): Potency 22387.2 nM
